MP_RENAL_GLOMERULAR_PROTEIN_DEPOSITS
Mus musculus, MSigDB 2026.2.Mm, Mammalian Phenotype Ontology

any anomalous accumulation of protein in the renal glomerulus

Exact source: MP:0020518

Members (39):
- Abca1 (ATP-binding cassette, sub-family A member 1)
- Apcs (amyloid P component, serum)
- Apela (apelin receptor early endogenous ligand)
- Bcl2l11 (BCL2 like 11)
- C3 (complement component 3)
- C4b (complement C4B)
- Cd72 (CD72 antigen)
- Cfh (complement component factor h)
- Cfi (complement component factor i)
- Clec2h (C-type lectin domain family 2, member h)
- Clu (clusterin)
- Cyp19a1 (cytochrome P450, family 19, subfamily a, polypeptide 1)
- Dtx1 (deltex 1, E3 ubiquitin ligase)
- E2f2 (E2F transcription factor 2)
- Esr1 (estrogen receptor 1 (alpha))
- Fas (Fas cell surface death receptor)
- Fcgr2b (Fc receptor, IgG, low affinity IIb)
- Fen1 (flap structure specific endonuclease 1)
- Gadd45b (growth arrest and DNA-damage-inducible 45 beta)
- Ikzf3 (IKAROS family zinc finger 3)
- Ins2 (insulin II)
- Lat (linker for activation of T cells)
- Lepr (leptin receptor)
- Lyn (Lyn proto-oncogene, Src family tyrosine kinase)
- Man2a1 (mannosidase 2, alpha 1)
- Ncf2 (neutrophil cytosolic factor 2)
- Pkn1 (protein kinase N1)
- Pld4 (phospholipase D family member 4)
- Prkcd (protein kinase C, delta)
- Scarf1 (scavenger receptor class F, member 1)
- Sirt1 (sirtuin 1)
- Tank (TRAF family member-associated Nf-kappa B activator)
- Tlr7 (toll-like receptor 7)
- Tlr8 (toll-like receptor 8)
- Tnfrsf13b (tumor necrosis factor receptor superfamily, member 13b)
- Tns2 (tensin 2)
- Traf3ip2 (TRAF3 interacting protein 2)
- Trex1 (three prime repair exonuclease 1)
- Was (Wiskott-Aldrich syndrome)
